Organism: Aspergillus nidulans FGSC A4
Source: Gene Ontology annotations
Aspect: biological process
Evidence codes: IEA electronic annotation

Genes annotated directly (3):
- manA: involved in, IEA
- ANIA_07562 (putative alpha-1,6-mannosyltransferase subunit): involved in, IEA
- mpg1: involved in, IEA

GO term: cell wall mannoprotein biosynthetic process
The chemical reactions and pathways resulting in the formation of cell wall mannoproteins, any cell wall protein that contains covalently bound mannose residues.
Identifier: GO:0000032
Synonyms: cell wall mannoprotein anabolism; cell wall mannoprotein biosynthesis; cell wall mannoprotein formation; cell wall mannoprotein synthesis
Parent terms: is a cell wall glycoprotein biosynthetic process
